# Mitochondrial Myopathies

Organism: Homo sapiens
Source: Harmonizome dataset HuGE Navigator Gene-Phenotype Associations
Set type: phenotype
Association: gene-phenotype associations by automated GWAS curation
Measurement: genetic association by text-mining

Genes (9):
GLA, HADHA, MT-TK, MT-TL1, MYBPC3, MYH7, MYL3, TNNI3, TNNT2
